Mitochondrial protein unspecific (MP)
Therapeutic Target Database, clinical trial target



Drugs by highest clinical status
Phase 2: Mitoglitazone (modulator)
Phase 1/2: EPICATECHIN (modulator)
